# MEC2 HAEMATOPOIETIC AND LYMPHOID TISSUE

Organism: Homo sapiens
Source: Enrichr library Cancer Cell Line Encyclopedia
Set type: genes highly expressed in a cancer cell line relative to other lines
Resource: https://portals.broadinstitute.org/ccle/home

Genes (259):
SEPTIN1, ABCA6, ABI3, ADAMTS9-AS1, ADGRG5, AICDA, APOL3, ARHGAP17, ARHGAP9, ASB2, ASMT, BANK1, BFSP2, BLK, BTLA, C9orf43, C9orf57, CAMP, CCL22, CCL4, CCR1, CCR10, CCR6, CCR7, CD180,
CD19, CD1C, CD22, CD226, CD27, CD300A, CD37, CD48, CD52, CD69, CD72, CD79A, CD80, CD86, CDK5R1, CHD2, CHI3L2, CLEC2D, CLEC4A, CLEC4C, CLECL1, CMKLR1, CNR2, COL24A1, COL4A3,
CPNE5, CR1, CR2, CSK, CTRL, CXCR3, CXCR5, CXorf65, CYBB, CYSLTR1, CYTH1, DENND1C, DEPDC5, DNAJC5B, DNASE1L3, EBI3, EGR2, EHMT1, ELL, ENTPD1, ERICH3, ESAM, FCER2, FCGR2B, FCMR,
FCRL2, FCRL3, FCRL4, FCRL5, FCRLA, FFAR1, FFAR2, FGR, FMNL3, GANC, GCSAM, GIMAP4, GIMAP6, GIMAP7, GIMAP8, GMIP, GPCPD1, GPR132, GPR15, GPR174, GPR18, GPR183, GPR55, GPR65, GTSF1L,
GVINP1, HCST, HIC1, HLA-DOA, HLA-DQA1, HSF5, HSH2D, HVCN1, IFI44L, IGF1, IGHD, IGHM, IGHV1-2, IGHV1-69, IGKC, IGKV4-1, IGLV6-57, IKZF2, IKZF3, IL10, IL10RA, IL12RB1, IL16, IL18BP, IL18R1,
IL21R, IL2RB, IL40, IPCEF1, IRF4, ITGAL, ITGB7, JAK3, JCHAIN, LAX1, LGALS14, LILRB1, LIMD2, LIME1, LINC00158, LINC00528, LINC02909, LOC100128164, LOC100130458, LOC100131733, LOC100287598, LOC100288432, LOC100505746, LOC100505797, LOC100505878,
LOC100506457, LOC100506629, LOC100506762, LOC100507228, LOC100507616, LOC145663, LOC284749, LOC285370, LOC285972, LOC386597, LOC400958, LOC728175, LSP1, LTA, LTB, LY9, MAN2B1, MAP4K1, MIR155HG, MNDA, MOB3A, MPEG1, MS4A1, MS4A14, MS4A7,
MSL3, NAPSA, NAPSB, NETO1, NFKBID, NIBAN3, NIN, NME8, NXT2, OAS2, OPA3, OR7D2, P2RY10, PARP15, PIK3R5, PIK3R6, PKHD1L1, PLEK, PNOC, POU2AF1, POU2F2, PPP1R16B, PRKD2, PTPRCAP, PVRIG,
PYHIN1, RASAL3, RASGRP3, RBM33, RGS1, RLN1, RLN2, RNASE6, RUBCN, RUBCNL, SAMSN1, SASH3, SELL, SERPINB9, SIDT1, SLAMF1, SLAMF6, SLAMF7, SLC15A3, SLC7A7, SLC8A3, SNX20, SNX25, SP140, SPCS2,
SPIB, SSH2, STAP1, STK4, STX11, TBC1D10C, TBX21, TCL1A, TIGIT, TLK1, TLR1, TLR10, TLR7, TLR9, TMSB4Y, TNFRSF13B, TNFRSF17, TNFRSF8, TNFSF11, TNFSF14, TRAF1, TRIM69, TSPAN33, TULP2, UGT2B17,
UNC13C, ZBP1, ZBTB32, ZFAT, ZNF101, ZNF442, ZNF814, ZNF831, ZPBP2
